Organism: Schizosaccharomyces pombe
Source: PomBase single-locus phenotype annotations

Genes whose perturbation gives this phenotype (14):
- int6 (translation initiation factor): int6delta (deletion, microscopy) PMID:11071922
- spo15: spo15::ura4+ (disruption, Not assayed or wild type, microscopy) PMID:10639340
- dim1 (U4/U6-U5 snRNP complex subunit Dim1): dim1-35 (amino_acid_mutation, Not assayed or wild type, microscopy) PMID:9182666
- ndc80 (protein Ndc80): ndc80-NH12 (amino_acid_mutation, Not assayed or wild type, microscopy) PMID:23427262
- mto1 (gamma tubulin complex linker Mto1): mto1-427 (amino_acid_mutation, Not assayed or wild type, microscopy) PMID:36980258
- spo20 (phosphatidylinositol/phosphatidylcholine transfer protein Spo20): spo20- (unknown, Not assayed or wild type, microscopy) PMID:1417417
- pol1 (DNA-directed DNA polymerase alpha catalytic subunit POL1): pol1delta (deletion, microscopy) PMID:8537450
- tip1 (CLIP170 family protein Tip1): tip1delta (deletion, microscopy) PMID:11007487
- dhc1 (dynein heavy chain, minus-end directed microtubule motor Dhc1): dhc1-d2 (unknown, Not assayed or wild type, microscopy) PMID:10366596
- cdc2 (cyclin-dependent protein kinase Cdk1/Cdc2): cdc2-3w (amino_acid_mutation, Not assayed or wild type, microscopy) PMID:2406029
- pkl1 (kinesin-14 family minus-end directed microtubule motor Pkl1): pkl1delta (deletion, microscopy) PMID:8898367
- cut14 (condensin complex SMC subunit Smc2): cut14-208 (amino_acid_mutation, Not assayed or wild type, microscopy) PMID:9802907
- pom1 (DYRK family cell polarity protein kinase Pom1): pom1delta (deletion, microscopy) PMID:9573052
- nuc2 (anaphase-promoting complex TPR lobe subcomplex subunit Apc3): nuc2+ (wild_type, Overexpression, microscopy) PMID:7622618

Further genes annotated to more specific terms (13):
alp7, bgs1, dcn1, klp2, klp3, klp8, klp9, mal2, pom2, spg1, tea1, tea2, top2

Phenotype: normal mitotic spindle
A physical cellular phenotype in which the mitotic spindle is normal (i.e. indistinguishable from wild type) with respect to structure, composition, location, and orientation.
Identifier: FYPO:0001399
Synonyms: normal mitotic spindle during vegetative growth
Parent terms: is a normal subcellular component during vegetative growth; is a normal spindle
Child terms with annotated genes: normal mitotic spindle microtubules (5); normal mitotic spindle length during metaphase (9); normal mitotic spindle orientation (1)
